# anterior paraventricular nucleus of thalamus

Organism: Mus musculus (genes given as human orthologs)
Source: Harmonizome dataset Allen Brain Atlas Adult Mouse Brain Tissue Gene Expression Profiles
Set type: tissue
Association: gene-tissue associations by differential expression of gene across tissues
Measurement: gene expression by in situ hybridization

The anterior of the two nuclei paraventriculares thalami. (BRENDA Tissue and Enzyme Source Ontology, BTO_0002455)

High expression (751):
IZUMO3 ATOSB IBSP GSTK1 PMVK ADGRD1 OPRM1 FANCI FAM20A CHST10 MON1B TOX SNX31 TSPAN4 CRB1 FUT7 C17orf75 MCUB MAN2B2 GPC1 POLK EXOC1 TOX3 TEX10 CCR10
NECAB1 GSTM2 MAPK8 FHOD3 CACNA1G CFAP70 NUDT2 CFAP126 PIWIL4 WDR4 EPHA1 CNTN4 HSD17B14 KRIT1 CYTH2 ZNF706 AMIGO2 GTF2IRD1 VAV2 LAMA5 TM7SF3 DYNC1LI1 RFLNB FLNB PTP4A3
L1CAM GALNT2 SNX33 PIK3CB RREB1 AKR7A2 PALM2AKAP2 CTNNBIP1 FMO2 FAM185A TMEM150C CNMD EPB41L4B EPB41L4A MUSK RSBN1L PLCE1 KLHDC8B LAMC3 GBX2 MIF4GD ID4 INSRR ZMYM6 CA9
AP2A2 INTS3 NEK7 MVD CACNB2 SUCO ATF5 UNC80 CHRNA9 MRRF INPP5A NPB REST DCTN1 VWA3B SPMIP10 CFAP43 XPO6 CNTNAP3 SNAPC3 NXPH1 SLC17A6 HPSE2 HOATZ IL15RA
PLXDC2 EML3 SLC39A12 GPR153 SUB1 GCKR MAPT FAM151B C1orf54 CDADC1 HRH3 LRRC3B JADE3 DENND1B GPR151 GRIN2D CTNNB1 EID1 AXIN2 CD72 IDH2 ACSL3 WFIKKN2 RAB3C CDHR4
DKK2 CDK8 SHC1 MGAT4A NID2 SFR1 USP18 NPR1 ODF1 CALB2 AGFG1 RING1 NDST1 TMEM150A SNUPN PNP TIMP3 ATP11A TMEM107 TMEM68 IRX4 METTL27 TNFSF8 CLYBL SLC29A1
BTNL9 ILK CACNG4 DALRD3 DMXL1 SGIP1 GRM2 ARHGEF40 MIMS2 PPIL6 SYN2 RGS11 KREMEN1 C4orf50 STOML3 ADGRF4 NTNG1 CHRNB2 UQCC2 ZC3H12C CACNA1B GRK1 P2RY1 ERO1B HYOU1
SNX10 NWD2 B3GNT4 DPYD TTC29 PCDHA3 GUSB DENND1A CCER1 GGNBP2 CREG1 ENKUR GPX5 FASN POSTN CEP112 PRKCQ PARP4 ZBBX PRKCH OCSTAMP MICAL3 CLEC18B DNHD1 DNAH12
MTNAP1 RCN1 GDPD2 PGK2 PTPN6 MYD88 KCNMB1 RETREG1 PCDHGB7 RNF215 CABCOCO1 RIPOR2 TCF7L2 BRD7 MAOB PPP1R3D MICOS13 ARVCF CFAP157 ZMAT4 HACL2 TRPV2 AGL CHKA CCDC177
CCDC57 PRSS36 RGMA COL12A1 EEF2KMT GSTO1 UNC45A MAP3K6 THBS2 RDH5 C2CD5 SNX29 ENTPD5 SNTB1 ADGRA1 ZNF423 CDAN1 ARMC3 TP53I13 DNAI4 C2orf81 VRK1 BCL2A1 UBAP2 GCK
CYLD ZNF565 TEKT1 KCTD6 TRAPPC14 TRAIP TMOD3 CLIC3 TOB1 AKNA ATG4A ATP10A PRKAR2A UFL1 SCN3A TTC5 GABRA3 TM4SF20 NEK1 ZFP57 ANKRD39 SNX24 RINT1 DNAH6 SMIM5
LIAT1 NTRK1 AP1S3 CFAP54 RNFT1 EPS8L2 NLRC5 ITGB2 ADAM29 ZFX ACSM2A KMT2B EFHC1 TMEM164 XIRP1 ANKRD6 VWC2 TM4SF1 ZNF205 DPYSL5 SFXN1 ECT2 ZNF474 NUDT14 NID1
MUC15 FLT3LG ANKUB1 RPL22 USP4 GBX1 CHDH MNMIP1 C5 LOC100652824 LRFN5 CFAP206 LRTM2 PGLYRP3 GTF2A1 MRPS28 MYNN NUP214 GPRIN2 CAPN10 ZAP70 GTPBP2 CSPP1 HJV ENDOU
DZIP3 MZF1 SLC7A11 TMEM236 MIA TAF1 TDRD1 CTSC CEP55 RASL11A SERPINI2 NPEPPS SLC5A9 TBK1 ELMO3 SPAG8 ANAPC7 ZCCHC18 DNALI1 TEX9 SLC6A14 ANO1 VWA3A TMEM131 GPAT2
UMODL1 MAD2L1BP MAOA EPGN CCND3 CERS2 GPR4 STARD10 INPP4B ARHGEF5 CCDC171 GSX1 KLKB1 MORF4L1 FZR1 UBA2 OR2AG1 MSGN1 NUP210 PAPPA2 PAXX HERPUD1 KLK14 GSS ZNF804A
ASCL1 MAP3K8 CFAP161 EXOC3 THSD7B SOX2 GLI2 NOS2 STX3 PDP1 TLCD2 ZDHHC17 SPTLC2 ABCC5 PRR23A HYAL4 SHOX2 SLC16A5 KRT71 NRN1 SIAH1 SCUBE3 MTHFR ODAD2 PBDC1
CNST MYO7A MITF TMEM87B CASD1 TSKU TMEM8B KPNA2 POU5F2 CENPI TMEM67 CFLAR MRPL49 MORN4 FBXO42 SLC6A7 PCDHGB6 NYAP1 PABPN1 SLITRK6 CDH2 CPSF1 LONP1 ACOX1 WDR47
MMUT MTHFS BCLAF1 STUM EOMES HOOK2 HUS1B TULP3 MAP3K12 IQUB SYT7 SERPINB4 KCNC2 DRC11 CSRP2 UBXN10 OLFM1 DIXDC1 STX5 CYB5B SYT10 RARRES2 PTPN4 C12orf60 FAM53C
PROX1 IRAG1 NAA35 ZFAND6 FAM217B SLF1 RNF213 FNDC4 DNAAF3 MAP6 NPBWR1 PIDD1 CHRNA3 PPP1R1A FHAD1 SPG21 TDRD7 LTBP1 ZNF780A SLC2A13 STXBP2 GRID2IP CDK14 PHKA2 NCALD
KCTD10 PCDHA10 CTLA4 IGFBP7 HECTD4 SLC7A8 STPG4 SRPX2 SAV1 DOP1A INMT C1D SPX CERT1 ROBO1 GALR1 RHOBTB2 EPHA3 TSG101 HDAC9 SERPINF2 ZSCAN26 RDH11 PQBP1 WDR91
ATAD5 WDFY1 AVPI1 LRRC55 CFAP65 NOTCH4 IFNE TRPV4 ZMYND15 TLN2 MORF4L2 TAP1 TMEM176B MBD2 PTPN3 SLX4IP PCSK2 NECAB2 MARS1 PSMC3 SRPK2 MORN2 NFKB2 SLC10A7 PSMA5
CWC22 LARGE2 AMD1 NKTR LRRC36 RAP1B BLOC1S2 VAPB SIM2 ABHD13 F11R DOCK7 CCAR1 CR1L GDPD5 HEMGN CFAP69 FAH FAM131B LRAT ATRAID TLK2 IGFBP5 SH3GLB2 LSAMP
SLC23A2 RORB HOOK1 AK7 UGT3A1 HNRNPH3 MESP1 LGALS3BP RASSF9 OSBPL5 FERMT3 CCDC136 DNAJC6 FIGN GSTM3 MARCHF5 KCTD20 RBFOX1 CNPY1 ZFHX3 NECAB3 APIP CDC42BPG TSNAXIP1 ETFBKMT
MGAT5B NCK2 DNAH5 DLC1 CACFD1 SPMAP1 SMNDC1 CD63 SH3BP4 UTP14C C14orf39 AMOTL1 VEGFD RAC3 BDH2 XPO1 ARHGEF15 FAM217A DERL1 KANSL1 TRAF3IP2 LRP5 SMAD1 ADAMTS3 ITGA8
NDP EEF1G CDK2AP2 MC3R PPARGC1B TRPS1 RIMS2 ELMO1 CNN2 NEXN ZSWIM8 CWH43 SLC17A8 FERMT1 TOM1 EML1 TBX22 LZTS1 SDR16C5 ADRA2B OR4D5 PHLPP2 RIN3 C3 VPS51
CLASP2 FADS1 DYDC2 CFAP44 SPATA18 ARHGAP30 CCDC60 NTSR2 ERP44 MFRP PRRC2B DCDC2 SLC35B1 TAPBPL PRDX4 PACRG WRNIP1 ZMYM4 BCORL1 EVA1B CLIP2 FAM216B PDLIM4 ACADVL AIG1
ZFR2 RRM2 TBCK NUP85 PCDHA11 ETNPPL ATP11C XKR9 JUP ALG6 KLHL11 SPTBN1 QPCTL RBM12B GRM6 USF3 LEF1 OR51I2 IFT172 SFXN2 AJUBA DNAH9 C10orf53 HDGFL2 LY6G5B
RSPO3 DOK2 GLB1L2 CHRNB3 NOB1 AOPEP MDH1B PRELID1 ITGA9 STARD6 ZNF644 KCNA4 B4GALT3 OVGP1 CUZD1 KCNJ12 ZNF827 CTNND1 ELMOD3 NOX3 ZDBF2 PCDHA4 TMEM212 NEIL1 PRKCG
KCNK4 TRAPPC12 LUC7L2 DYNLT4 SEMA6B PPIA HIPK1 SCRN1 RIMS1 SLC25A13 CLTC CRYBG1 ANKRD52 SMCO1 LTC4S METTL25B UBE2E3 SPAG16 CA5A KRT18 APOLD1 C16orf96 PRKG2 LRFN2 PGAM1
RIMS3 GPKOW TMPO COX19 CGREF1 PIK3C3 PRPF6 MAST1 RASD2 TAS2R46 MRGBP HTR2C ERCC4 EIF4E2 GRIK2 GLIS3 TMEM190 FLRT1 CLMN TTC14 SPAG7 ALDH6A1 ZNF551 LRP1B RIOX2
CLK1

Low expression (706):
SNX7 SERPINI1 PCP2 KRT80 ZBTB18 MST1R NNMT BCL7B OR4B1 IPMK TUFM SPMIP5 RWDD4 GPATCH8 GDI2 CCR1 RORC MFSD2B SAMD15 ZNF24 CAMP ASGR1 SPATA19 DMGDH DSCAM
GCM1 ADCY3 WDR62 RAX SPATA21 C1orf56 SLC9A5 MAPK14 SGCA DDX4 NR4A2 FANCA SMPX WDR18 ACKR1 SSBP2 SPICE1 DEF6 WDR73 EXD1 CSRNP2 MARCHF10 ADRA1A CDHR5 INSM2
CIDEC TGM5 TMEM178A CAMK2G DELE1 RBPJL PXK OR51F2 PXN NUFIP2 FCRL1 MICU1 PPHLN1 ING4 DACT2 CCPG1 EFNA3 GDF7 CARNS1 MARK2 ANKLE1 PNKD ROMO1 LSM4 MSRB2
KCNAB3 ANKRD40 PRELID3A TFEC PSMD10 POMT1 SOX6 SMARCC1 TSLIG3A FABP4 ANXA10 CLIP1 SEPTIN1 DIO3 ATP2A3 CCDC9B ZNF282 IGSF3 FHL2 RNF222 HYCC2 RUNDC1 MIOS COL19A1 SVIP
CYTH4 AUNIP ACTA1 L2HGDH TNNT3 MTF1 IGF2BP3 NFKBIZ TNFRSF12A SYNE4 SERPINA9 GFRA4 SOAT2 GPR21 TWF1 CSRNP1 RBM46 KCNS3 TIPE2 WDR70 CLIP4 KCNV1 POLI CFL1 COX16
POFUT1 SHROOM2 DOK4 SAMD4B UBASH3B FBXW5 TAOK3 OTOA DPPA5 RPTN FOXRED2 YJU2B LXN MINDY2 THBS1 MS4A5 AGTR1 UBA1 WASHC1 ACP3 UBE2B MTHFD2 PHTF1 ABHD11 U2SURP
CCDC8 DHH PIGL KIFC1 ADRB2 REL SLC45A3 NAPSA TIGD5 WDR72 NRAP C8orf82 SIGMAR1 TMEM52B PPP1R14B MPPE1 CMKLR1 IRAK1 PDK1 ZC3HC1 HS3ST1 TGFBR3 JAML SLC39A2 SOCS5
RPS13 BOLA3 HPCA UBE2E2 INTS7 ANKLE2 FUT1 TRAPPC1 RNASE10 HES6 VPS37B GAD1 MFSD6L RAPGEF3 SLC7A14 SYCN PPP1R7 SPNS2 SFMBT2 TRNAU1AP EXOSC1 MTMR4 KCNC4 CPLX1 MSH5
PLCZ1 DPF2 SIPA1L1 SLC28A2 FAM168B TAS1R2 CRHR1 RNF157 HMOX2 COL4A2 CD22 ITPRIP PKIG GLYCTK SI FBXO2 MFAP5 ROR2 CCDC12 HAPLN1 PTGER3 TASL FBXL20 ANO9 AURKB
GRIPAP1 SKIC3 EGLN2 H1-3 GPR141 ZNF8 AGMAT CSNK1D UNC5A SLC16A14 REEP6 PLA2G2C NUDT9 CASP14 NR4A1 SHCBP1 NMRK1 TMEM11 SHKBP1 PRR14L NCCRP1 FILIP1L MIB1 STUB1 ABCA8
LAMP5 ZNF672 PTPMT1 TRIM7 GSTA3 NEK2 COL14A1 MYOZ1 DHX34 CRY1 UBE2V1 MMP19 ELMOD1 PFKFB3 FBXL8 ZNF583 NAPRT CEACAM19 DCUN1D3 KCNG1 MEFV BEST2 MYB DGKK SDCBP
TCF23 LIPI RNF170 PPP2R3C PLXND1 KIF3B NUMB YPEL5 PI15 ATP6V1C1 NUMA1 MFSD8 ARPP19 FBXO46 PSMD7 TSSK1B PWWP3B APAF1 PLLP LRRN4CL LRCH4 TFCP2L1 VAMP1 STX1B RNF212
LGALS4 UGP2 TCERG1 DVL2 PGM5 MAIP1 FSD2 ZDHHC1 TBP PLK1 TNFAIP3 RNF207 NPTX1 KPLCE ATP2B2 GALNT11 ZFAT OTX1 POMK DFFA LAMB3 DCAF17 ENTPD7 ARFRP1 ADAM18
PPA1 SLC27A2 CCKBR ATP6V1F ACR HYAL2 ILF2 CEP72 PLEKHA1 ZNF777 CYB561A3 C8orf58 PVALB DNAJB4 DMWD CAMK1G PRSS22 INTS6L HSPA14 MCM5 NDRG3 SLC11A1 GABRP BCDIN3D GHSR
CDC26 TMEM139 PDZK1IP1 COPS9 SPP2 C8orf33 MAB21L2 LCK SLITRK5 GSE1 TRA2A TBR1 CD2 ADCY2 SMIM19 SHISA5 C10orf71 CLDND1 APLNR BBLN DSE RFK SPATA32 ZCWPW1 GTF2A1L
PTGIR PTS HEYL COL6A1 PARD6A LYSMD1 STBD1 LOXL4 ACTC1 TTC9B PRSS12 CHRM4 BORCS8 HLCS SCAMP3 NDUFS4 TEAD2 TMEM218 CHMP3 SLC36A1 MDGA2 CD3E CHRM5 TBX15 C1QBP
HORMAD2 NAA10 PIK3R1 HNF1B GBP7 MANEA FOXD3 SERPINA3 MYBL2 BNC2 CDKN2A ROBO2 IL17F FKBP8 CCDC106 VIPR1 LARP4B ME3 GARIN1B TMEM59L TMEM140 GLRA4 DNMBP SARM1 TOMM70
ASB1 ST6GALNAC6 STK35 TSSC4 GCGR MSH4 HTR3B SLC19A2 FNDC10 POLR3C GLS2 OR10S1 RALGAPA2 TEX2 FAT4 DHCR7 WNT10B MAPRE1 SPEM1 GZMH SLC26A9 PHACTR1 TRDN LRRC26 DPYSL4
CCKAR SYTL5 SFTPD TTC23 C2CD3 POFUT4 ZIK1 LCN8 RBM38 FBXL7 CRP IGFBP6 OTOF GNAZ CDV3 HMG20B ATP6V1B2 FAF1 CASP16P SHB UNC13C VSX2 PAQR4 CCDC158 NUTF2
SLC32A1 SNRPB2 HAL S100A14 RARA MEPCE CDK6 KLHL27 EMID1 GRIA3 TIMM50 TAF7L PGR ABCB9 HSPB2 ANTXR1 COMMD2 MLEC ST8SIA1 ARID4B ZBTB24 KLC3 TRMT10A TYW3 RGS18
DEPP1 CCDC63 LCN12 NXPH3 MYPN DNAJC16 MYADML2 DAPK2 ACTL7A PPL C12orf56 STN1 CCN3 TAMM41 TMEM101 PAWR NSL1 ODF4 RXRB JUNB MTRF1L HTRA1 RAB2B KCNMB3 IAPP
SRGAP3 AFDN NEUROD2 USP1 CYP27B1 TNKS2 VLDLR ARL5B TMEM65 DLX2 TAX1BP1 OAZ2 EDN3 ARF4 IGF2BP2 CHAD EVC2 SMIM7 ADA SPMIP9 ICA1 USH2A FAM78A MRPS35 FOXP3
HCK RBM28 NUDT22 TXK UMOD MOB3C HMX2 DNAJC12 AP5Z1 SRP54 CCNB2 SAA1 KRT4 HLTF ASIC1 DCPH1 TPST2 RAB6B FGF20 RUBCNL PRP4K CAD DGKB CCDC127 ELOC
SCMH1 TUT7 GAD2 FASTKD5 CABP4 G0S2 MCEMP1 ADAT1 GJA3 CNDP2 KHDRBS1 USPL1 SLC4A10 B4GALT2 HEMK2 C16orf86 TMOD1 IMPA2 USH1C MRGPRX2 NUDT17 QRICH1 BOLL LNX1 OR6F1
BMP1 CABP7 THNSL1 NUBP1 ADAM33 RCAN1 POLD3 CHRNA7 CCDC14 CDC50B HSD17B2 LIFR SLITRK1 ACOT1 NOL8 FGFR4 TLX3 EPB41L1 UCK2 XPO5 RIOK1 GPHB5 F7 KLF1 DKKL1
SGO1 ATP6V1B1 NEUROD4 ASB12 HOXD8 F9 ACTR3 GATB REX1BD KCNA1 CYP4F8 ZNG1A ABLIM2 CPLANE2 LIMCH1 ZFAND4 LRRC8E IKZF5 VPS26C OR11A1 EFHD1 DPY19L2 NR2E3 GLIS2 PRIMPOL
PEX5L TOR1AIP1 RECQL4 SLC9A8 LENEP SYAP1 SUGT1 EI24 CRTC1 ZFYVE9 NCAM2 TSC22D1 KCNV2 RYR2 TRIM54 SLC35B2 RGS14 TRIM68 ZNF362 HIBCH FAM89B ULK4 SLA2 PSMD11 AQP9
PADI3 CDK20 BRAT1 MAB21L3 LEFTY1 KLHL31 CORIN SYT2 HNF4G SHMT2 XK KBTBD3 TMEFF1 ACO2 CHCHD6 LOC100505478 GINS4 TMEM26 WNT4 AK3 ARPC2 SPDYA AZGP1 SZT2 BMP3
MARK1 SMCR8 AP1M1 RASL12 RNF208 USP20
